GOBP_CMP_METABOLIC_PROCESS
Homo sapiens, MSigDB 2026.2.Hs, GO biological process

CMP metabolic process

Exact source: GO:0046035

Members (11):
- UPP1 (uridine phosphorylase 1)
- DCK (deoxycytidine kinase)
- DPYD (dihydropyrimidine dehydrogenase)
- DPYS (dihydropyrimidinase)
- UCK2 (uridine-cytidine kinase 2)
- UPP2 (uridine phosphorylase 2)
- UCK1 (uridine-cytidine kinase 1)
- NT5C3A (5'-nucleotidase, cytosolic IIIA)
- UCKL1 (uridine-cytidine kinase 1 like 1)
- UPB1 (beta-ureidopropionase 1)
- CDA (cytidine deaminase)
